Signature: Lung_not_cancer_Gambardella06_38genes
Species: Homo sapiens
Database: GeneSigDB
Description: Table 1. Genes found to be over- or underexpressed in CuFi1 and CuFi3 after expression profiling experiments with a threshold level >ñ1.5
Tissue: Lung not cancer
Study organism: Human
Platform: Custom Oligo Array
Source paper: PMID 17191107, Table11

Genes (34):
SNAP25, PRKAA2, GRM8, PRKCG, S100A11, PSMD11, GOPC, SAR1A, UFD1, UBE2E1, S100A9, MUC5AC, STAT1, HSPA8, CALR, S100A8, PPP3CA, KRAS, SMAD3, KCNJ1, ACTA1, PTPA, SGK1, SLC4A4, SCNN1A,
HSPB1, HSPA5, AP3B1, NDUFA5, PSMC1, AP1M2, STX1A, CLCN3, CANX
